Organism: Homo sapiens
Source: Harmonizome dataset MiRTarBase microRNA Targets
Set type: microRNA
Association: target gene-microRNA associations from low-throughput or high-throughput microRNA targeting studies
Measurement: association by data aggregation

Genes (15):
- NOTCH3 (notch receptor 3)
- FLT3 (fms related receptor tyrosine kinase 3)
- MS4A3 (membrane spanning 4-domains A3)
- ZEB1 (zinc finger E-box binding homeobox 1)
- ATP13A3 (ATPase 13A3)
- PTPRR (protein tyrosine phosphatase receptor type R)
- AGA (aspartylglucosaminidase)
- EP300 (EP300 lysine acetyltransferase)
- P2RX7 (purinergic receptor P2X 7)
- CXCR4 (C-X-C motif chemokine receptor 4)
- IGF2 (insulin like growth factor 2)
- VEGFA (vascular endothelial growth factor A)
- MYB (MYB proto-oncogene, transcription factor)
- TP53 (tumor protein p53)
- EGR2 (early growth response 2)

Set: hsa-miR-150-5p
Link: http://mirtarbase.mbc.nctu.edu.tw/php/detail.php?mirtid=MIRT000935
